Organism: Saccharomyces cerevisiae S288C
Source: Saccharomyces Genome Database phenotype annotations

Genes whose perturbation gives this phenotype (1):
- YLR162W (uncharacterized protein): null, classical genetics PMID:27488408

Phenotype: resistance to chemicals: increased (cyclohexane)
Parent terms: is a resistance to chemicals: increased
